Disease: hyperferritinemia-cataract syndrome
Species: Danio rerio
Database: Alliance of Genome Resources disease annotations
Description: A syndrome characterized by elevated circulating levels of ferritin without iron overload and early onset cataracts that has material basis in heterozygous mutation in the iron responsive element in the 5-prime noncoding region of FTL on 19q13.33.
Identifier: DOID:0111256
Synonyms: Bonneau-Beaumont syndrome; dominant hyperferritinemia and cataract; hereditary hyperferritinemia-cataract syndrome; hereditary hyperferritinemia with congenital cataracts; HHCS; HRFTC
Parent terms: is a autosomal dominant disease; is a syndrome; is a cataract; is a Hyperferritinemia
Evidence codes: IEA electronic annotation

Associated genes (2):
- zgc:172145 (zgc:172145): implicated via orthology, IEA based on FTL (Hsa)
- zgc:173594 (zgc:173594): implicated via orthology, IEA based on FTL (Hsa)
